increased cellular doxorubicin level
Schizosaccharomyces pombe, PomBase single-locus phenotype annotations

A cell phenotype observed in the vegetative growth phase of the life cycle in which the amount of doxorubicin measured in a cell is higher than normal.

Identifier: FYPO:0003678
Synonyms: increased cellular doxorubicin level during vegetative growth
Parent terms: is a increased level of substance in cell during vegetative growth

Genes whose perturbation gives this phenotype (3):
- hal4 (serine/threonine protein kinase Hal4): hal4-1 (amino_acid_mutation, Not assayed or wild type, microscopy) PMID:16164595
- pmd1 (leptomycin transmembrane transporter Pmd1): pmd1delta (deletion, Substance quantification) PMID:24059229
- rav1 (RAVE complex subunit Rav1): rav1delta (deletion, Substance quantification) PMID:24059229
